Organism: Homo sapiens
Source: Harmonizome dataset Reactome Pathways 2024
Set type: pathway
Association: protein-pathway associations from curated pathways
Measurement: association by literature curation

Genes (29):
- SULT1A4 (sulfotransferase family 1A member 4)
- UGT1A1 (UDP glucuronosyltransferase family 1 member A1)
- GGT1 (gamma-glutamyltransferase 1)
- NAT1 (N-acetyltransferase 1)
- UGT1A6 (UDP glucuronosyltransferase family 1 member A6)
- ABCC5 (ATP binding cassette subfamily C member 5)
- CNDP2 (carnosine dipeptidase 2)
- ABCC3 (ATP binding cassette subfamily C member 3)
- CYP2E1 (cytochrome P450 family 2 subfamily E member 1)
- SULT1E1 (sulfotransferase family 1E member 1)
- ABCG2 (ATP binding cassette subfamily G member 2 (JR blood group))
- UGT1A10 (UDP glucuronosyltransferase family 1 member A10)
- SULT1A3 (sulfotransferase family 1A member 3)
- SULT1A1 (sulfotransferase family 1A member 1)
- GSTP1 (glutathione S-transferase pi 1)
- GGT7 (gamma-glutamyltransferase 7)
- ABCC4 (ATP binding cassette subfamily C member 4 (PEL blood group))
- GSTM1 (glutathione S-transferase mu 1)
- ACY1 (aminoacylase 1)
- GSTT1 (glutathione S-transferase theta 1)
- GGT6 (gamma-glutamyltransferase 6)
- ABCC1 (ATP binding cassette subfamily C member 1 (ABCC1 blood group))
- SULT2A1 (sulfotransferase family 2A member 1)
- ABCC2 (ATP binding cassette subfamily C member 2)
- GGT5 (gamma-glutamyltransferase 5)
- SULT1C4 (sulfotransferase family 1C member 4)
- UGT2B15 (UDP glucuronosyltransferase family 2 member B15)
- UGT1A9 (UDP glucuronosyltransferase family 1 member A9)
- NAT2 (N-acetyltransferase 2)

Set: Paracetamol ADME
Link: https://reactome.org/PathwayBrowser/#/R-HSA-9753281
